organelle transport along microtubule
Canis lupus familiaris, Gene Ontology annotations

The directed movement of an organelle along a microtubule, mediated by motor proteins. This process begins with the attachment of an organelle to a microtubule, and ends when the organelle reaches its final destination.

Identifier: GO:0072384
Synonyms: microtubule-based organelle localization
Parent terms: is a transport along microtubule; is a establishment of organelle localization
Child terms with annotated genes: nuclear migration along microtubule (7); peroxisome transport along microtubule (1); vesicle transport along microtubule (29); mitochondrion transport along microtubule (16); minus-end-directed organelle transport along microtubule (2); plus-end-directed organelle transport along microtubule (1)
Aspect: biological process
Evidence codes: IBA biological aspect of ancestor; IEA electronic annotation

Genes annotated directly (4):
- COPG1 (COPI coat complex subunit gamma 1): involved in, IEA
- COPG2 (COPI coat complex subunit gamma 2): involved in, IEA
- BORCS5 (BLOC-1 related complex subunit 5): involved in, IEA
- ARHGAP21 (Rho GTPase activating protein 21): involved in, IBA; IEA

Further genes annotated to more specific terms (51):
- A0A8I3NQY1
- A0A8I3P4P5
- A0A8I3S0P8
- ACTR10 (actin related protein 10)
- ACTR1A (actin related protein 1A)
- ACTR1B (actin related protein 1B)
- AP3B1 (adaptor related protein complex 3 subunit beta 1)
- AP3B2 (adaptor related protein complex 3 subunit beta 2)
- AP3D1 (adaptor related protein complex 3 subunit delta 1)
- AP3M1 (adaptor related protein complex 3 subunit mu 1)
- AP3M2 (adaptor related protein complex 3 subunit mu 2)
- AP3S1 (adaptor related protein complex 3 subunit sigma 1)
- AP3S2 (adaptor related protein complex 3 subunit sigma 2)
- ARMC10 (armadillo repeat containing 10)
- ARMCX1 (armadillo repeat containing X-linked 1)
- ARMCX2 (armadillo repeat containing X-linked 2)
- ARMCX3 (armadillo repeat containing X-linked 3)
- ARMCX6 (armadillo repeat containing X-linked 6)
- BICD1 (BICD cargo adaptor 1)
- BICDL1 (BICD family like cargo adaptor 1)
- BICDL2 (BICD family like cargo adaptor 2)
- BLOC1S1 (biogenesis of lysosomal organelles complex 1 subunit 1)
- BLOC1S2 (biogenesis of lysosomal organelles complex 1 subunit 2)
- BLOC1S3 (biogenesis of lysosomal organelles complex 1 subunit 3)
- BLOC1S4 (biogenesis of lysosomal organelles complex 1 subunit 4)
- CLN3 (CLN3 lysosomal/endosomal transmembrane protein, battenin)
- DTNBP1 (dystrobrevin binding protein 1)
- DYNC1I1 (dynein cytoplasmic 1 intermediate chain 1)
- FYCO1 (FYVE and coiled-coil domain autophagy adaptor 1)
- HAP1 (huntingtin associated protein 1)
- HDAC6 (histone deacetylase 6)
- HIF1A (hypoxia inducible factor 1 subunit alpha)
- HSBP1 (heat shock factor binding protein 1)
- HTT (huntingtin)
- KIF16B (kinesin family member 16B)
- KIF5B (kinesin family member 5B)
- KIFBP (kinesin family binding protein)
- LOC102153289 (kinesin-like protein KIF28P)
- MREG (melanoregulin)
- NDE1 (nudE neurodevelopment protein 1)
- NDEL1 (nudE neurodevelopment protein 1 like 1)
- NEFL (neurofilament light chain)
- PEX14 (peroxisomal biogenesis factor 14)
- RAB1A (RAB1A, member RAS oncogene family)
- SUN1 (Sad1 and UNC84 domain containing 1)
- SUN2 (Sad1 and UNC84 domain containing 2)
- SYBU (syntabulin)
- TMEM201 (transmembrane protein 201)
- TRAK1 (trafficking kinesin protein 1)
- TRAK2 (trafficking kinesin protein 2)
- TRIM46 (tripartite motif containing 46)
